Organism: Homo sapiens
Source: Gene Ontology annotations
Aspect: biological process
Evidence codes: IBA biological aspect of ancestor; IEA electronic annotation

Genes annotated directly (1):
- NAT10 (N-acetyltransferase 10): involved in, IEA; IBA

GO term: rRNA acetylation involved in maturation of SSU-rRNA
Any rRNA acetylation that is involved in maturation of SSU-rRNA.
Identifier: GO:1904812
Synonyms: rRNA acetylation involved in SSU-rRNA maturation
Parent terms: is a rRNA acetylation; part of maturation of SSU-rRNA
